Endothelial cell, Vein, Pancreatic Ductal Adenocarcinoma
Homo sapiens, CellMarker 2.0

Cell Ontology: CL:0000115
Papers: Germinal center reactions in tertiary lymphoid structures associate with neoantigen burden, humoral immunity and long-term survivorship in pancreatic cancer. Oncoimmunology 2021 (PMID 33796412)
Tissue: Vein
Condition: Pancreatic Ductal Adenocarcinoma

Marker genes (1):
- HEV: experiment (PMID 33796412)
